Organism: Rattus norvegicus
Source: Reactome, Enrichment Map gene sets
Note: members projected from human orthologs

Genes (40):
- Gnb2 (G protein subunit beta 2)
- Gng7 (G protein subunit gamma 7)
- Gnao1 (G protein subunit alpha o1)
- Ppp3r1 (protein phosphatase 3, regulatory subunit B, alpha)
- Wnt11 (Wnt family member 11)
- Gngt1 (G protein subunit gamma transducin 1)
- Camk2a (calcium/calmodulin-dependent protein kinase II alpha)
- Gnat2 (G protein subunit alpha transducin 2)
- Nlk (nemo like kinase)
- Tcf7l1 (transcription factor 7 like 1)
- Fzd2 (frizzled class receptor 2)
- Ppp3ca (protein phosphatase 3 catalytic subunit alpha)
- Calm3 (calmodulin 3)
- Gnb4 (G protein subunit beta 4)
- Gng4 (G protein subunit gamma 4)
- Lef1 (lymphoid enhancer binding factor 1)
- Tcf7l2 (transcription factor 7 like 2)
- Gng11 (G protein subunit gamma 11)
- Gnb3 (G protein subunit beta 3)
- Nfatc1 (nuclear factor of activated T-cells 1)
- Pde6g (phosphodiesterase 6G)
- Fzd5 (frizzled class receptor 5)
- Tcf7 (transcription factor 7)
- Map3k7 (mitogen activated protein kinase kinase kinase 7)
- Gng12 (G protein subunit gamma 12)
- Pde6b (phosphodiesterase 6B)
- Gng8 (G protein subunit gamma 8)
- Pde6a (phosphodiesterase 6A)
- Gng5 (G protein subunit gamma 5)
- Fzd3 (frizzled class receptor 3)
- Gnb5 (G protein subunit beta 5)
- Fzd6 (frizzled class receptor 6)
- Gng3 (G protein subunit gamma 3)
- Ctnnb1 (catenin beta 1)
- Kras (KRAS proto-oncogene, GTPase)
- Fzd4 (frizzled class receptor 4)
- Gng10-ps1 (G protein subunit gamma 10, pseudogene 1)
- Gnb1 (G protein subunit beta 1)
- Ppp3cb (protein phosphatase 3 catalytic subunit beta)
- Wnt5a (Wnt family member 5A)

Pathway: Ca2+ pathway
Identifier: 10186227
